# AKAP8 (A-kinase anchoring protein 8)

Organism: Homo sapiens
Source: ChEA3 tissue library, fibroblast
Content: genes co-expressed with the factor in samples of this tissue

Co-expressed genes (300):
RP11-445P17.6, RP4-609E1.2, CEACAMP6, HEXD, RP11-193F5.4, CCDC150, PHF2, RP11-665C16.8, AP000344.4, SOAT2, RP11-337C18.4, RPS12P2, MSRB1, RP11-1012A1.7, PIP4P1, FABP5P11, RP11-402G3.4, RP11-38C17.1, ARIH2P1, ATP6V1G1P4, RP11-1079K10.1, KRT18P45, RP11-174N3.4, MEAF6P1, AC009474.2,
AC092610.12, DDX11L16, ZNF771, GAGE12B, RP11-12K11.1, LIPT1, AC079150.2, KRT18P49, RPL12P25, FCHSD1, NUDCD3, MRPS21P6, TMEM101, CYP3A7-CYP3A51P, RP11-315D16.2, CIDEB, ZNF726, AC024937.4, MOSPD3, CD320, ESS2, AC079922.2, RP11-463M14.1, ZNF497, RBM22,
SPNS2, RP1-190J20.2, DUSP10, GEMIN2, ITFG2, TOE1, PRAMENP, RPL27AP, PDCD6IPP1, NELFE, ODCP, SPOUT1, RP11-170N16.2, HMGB1P18, RP11-321N4.5, RBM25, FAM133CP, AC013429.4, NACAP8, RPL3P4, ALMS1P1, AGAP1, BIN3, SRRM1, CD72,
RP11-306K13.1, SPINK9, SCLT1, ABCF1, CENPBD2P, KAT7, PXMP4, KB-1247B1.1, DNMT1, RP13-15M17.1, ZACN, RPL23AP41, IGHVII-28-2, TMEM184A, CTD-2583A14.10, DDX55, RP11-47I22.4, CLSPN, AP5S1, RP11-174O3.3, HAUS8, LSMEM2, RP11-432F4.2, RPL21P24, EME1,
RPL14, RPL5P9, MT1P1, POLR1G, FAM110A, MT-ND6, RP11-531F16.3, BRI3BP, ARHGAP11B, RP11-366L18.1, AL021546.6, RP11-54D18.4, SPICE1, PIPSL, ATP2A1, MXD3, STK4, AC009060.2, ZBTB46, NSRP1, DDX54, CNTD1, RP11-36C20.1, TMEM105, MT1CP,
RP11-449H3.3, ST13P11, TTC21A, TCHP, ANKRD36, P2RX3, RPS15AP40, GS1-393G12.13, CCL15, LDLRAD2, RPL12P42, RP11-7F17.1, GGNBP2, RP5-1099D15.1, CCDC74BP1, FAM149B1, BUD13, C14orf93, RPL6P25, DHODH, ZNF385C, DALRD3, RP1-37E16.12, MRNIP, RRP7A,
AC005522.6, ORAI2, ENKD1, PPP2R2D, SRPK2P1, ZC3H13, PLCD4, EIF2S2P4, RPL35A, POLR2H, MAP4K2, CCDC59, MTND6P4, RPL29P25, SLC52A3, RPL12P47, BCL7A, GAPDHP23, PTPN4, SMC3, RPS20P21, PPIG, CAPS, CDT1, CIMIP2A,
NUP43, PYGM, RPL23AP95, MRPL51, SLC25A35, SPDYE17, HJURP, C16orf95, CCDC18, THOC2, CFHR4, CAPN12, LYAR, RDM1, DDX46, C2CD3, CPAP, KRTAP2-3, EIF2S2, GALNT6, SCNN1G, SNRNP35, DEGS2, RBM17P4, POLD3,
RP11-715J22.1, GPATCH1, TNFSF14, PABPN1, RPL36AP51, CDC6, GUCY1B2, NIM1K, GPR62, ARPC5L, TMEM79, ERV3-1, AC005786.3, RPL17-C18orf32, CTD-2262B20.1, FXN, CYP2W1, KB-1027C11.4, PLA2G4B, NAA38, EIF5B, POC5, CTB-187L3.1, HSPE1P2, CWF19L1,
CATSPERH, TAF10, LUC7L3, RNASEH2C, SETD5, RP11-727A23.8, PLTP, RP11-597D13.7, RIF1, RP1-69E11.3, UGT2B4, NKX6-2, RRAGC, CTD-2521M24.13, NKTR, AOAH, RPL12P13, RPL13A, FIP1L1, EIF4A1P13, CCDC107, TLE2, DGAT1, KRI1, DHRS7B,
PCM1, CTD-2547L16.3, DIRAS2, RAP1BP2, RPS26, RP11-76H14.2, RP1-21O18.3, GNB3, CTB-63M22.1, FANCG, UPF3AP3, MPI, FAM133DP, CLEC4G, RPSA, LSG1, ENAM, RP11-341D18.2, SEPTIN12, CCDC174, DNAH10OS, CWF19L2, SFXN2, GPR141, PRPF40A,
SIGLEC16, RPS27P15, RP11-347H15.5, TAS2R4, LRTOMT, RP13-685P2.8, RWDD4P2, TTYH1, VWA5B1, ATP5MGL, HHIPL2, RP11-578O24.2, SELENOO, CTB-159G17.3, BAZ1A, RP11-402K9.1, ANKRD36B, DOC2A, CBR3, CDC40, ERMN, KRT18P43, FOXE1, GUSBP5, ZNF329
